large vacuoles during vegetative growth
Schizosaccharomyces pombe, PomBase single-locus phenotype annotations

A physical cellular phenotype observed in the vegetative growth phase of the life cycle in which vacuoles are larger than normal.

Identifier: FYPO:0000123
Synonyms: enlarged vacuoles during vegetative growth; vacuole organization defects, large vacuoles
Parent terms: is a abnormal vacuolar morphology during vegetative growth; is a large vacuoles
Child terms with annotated genes: large vacuoles present in decreased numbers during vegetative growth (6); large vacuoles present following cellular hypotonic response (1)

Genes whose perturbation gives this phenotype (7):
- nrf1 (vacuolar transporter chaperone (VTC) complex, GTPase regulator subunit Nrf1): nrf1+ (wild_type, Overexpression, microscopy) PMID:10628977
- avt3 (vacuolar amino acid transmembrane transporter Avt3): avt3delta (deletion, microscopy) PMID:26083598; avt3delta (deletion, microscopy) PMID:29975157
- lvs1 (beige protein 1): lvs1delta (deletion, microscopy) PMID:28944093
- fab1 (1-phosphatidylinositol-3-phosphate 5-kinase Fab1): fab1delta (deletion, microscopy) PMID:25552606
- ypt4 (GTPase Ypt4): ypt4delta (deletion, microscopy) PMID:28944093; ypt4+-YFP (fusion_or_chimera, Overexpression, microscopy) PMID:28944093
- ppk32 (serine/threonine protein kinase Ppk32): ppk32delta (deletion, microscopy) PMID:27191590
- pik3 (phosphatidylinositol 3-kinase Pik3): pik3::ura4 (disruption, Not assayed or wild type, microscopy) PMID:7772832; pik3delta (deletion, microscopy) PMID:8719881

Further genes annotated to more specific terms (4):
atg6, ptc4, vps15, vps38
